Organism: Homo sapiens
Source: Enrichr library Rare Diseases AutoRIF Gene Lists
Set type: genes associated with a disease
Resource: https://amp.pharm.mssm.edu/geneshot/

Genes (13):
FUS, RHO, TARDBP, UCHL1, RCC1, ALS2, UXT, ERLIN2, SPART, SOD1, ARHGEF1, SIGMAR1, SETX

Gene list: Juvenile primary lateral sclerosis
